GO term: adenyl-nucleotide exchange factor activity
Species: Aspergillus nidulans FGSC A4
Database: Gene Ontology annotations
Description: Binds to and stimulates the hydrolysis and exchange of adenyl nucleotides by other proteins.
Identifier: GO:0000774
Parent terms: is a ATPase regulator activity
Aspect: molecular function
Evidence codes: IBA biological aspect of ancestor; IEA electronic annotation

Genes annotated directly (4):
- ANIA_00847 (Hsp70 family protein): enables, IBA
- fes1 (Hsp70 nucleotide exchange factor fes1): enables, IBA; IEA
- grpE (mitochondrial nucleotide exchange factor MGE1): enables, IBA; IEA
- hsp88 (Hsp70 chaperone Hsp88): enables, IBA
